# NR1I3 (nuclear receptor subfamily 1 group I member 3)

Organism: Homo sapiens
Source: ChEA3 tissue library, adipose
Content: genes co-expressed with the factor in samples of this tissue

Co-expressed genes (300):
RP11-624J6.2 DAND5 AC111200.2 TERB1 ZNF556 ZNF716 SULT2A1 C4orf36 ACBD7 PCDH11Y CFAP54 GSG1 CCDC150 TMEM45A ADAM3A MAST1 TBC1D8B RP5-1000K24.2 RASEF PRR19 PTGES3L RHBG HRG CYSLTR1 ASTN2
ORC4 UTS2B BCL2L15 PACRGL SLC26A8 HAMP SULT1B1 MORC4 ATP9B TCF23 PCDH11X CRX SFTPB HMGB1P39 AL354828.1 LRRK1 ADAMTSL3 HHLA1 CA5A MYT1L TMEM182 RP11-231P20.2 SLC13A5 ELOCP33 FSIP2
CEACAM22P DCDC1 KPNA5 MOBP RP11-153M7.3 SPC25 AC110926.4 OPHN1 BLOC1S6 FTO RPL39L ZNF774 ABHD12B L2HGDH HHLA2 CTC-539A10.7 RP11-566K19.12 FUT3 P2RX5-TAX1BP3 SCGB3A2 MTND5P19 HERC2P8 VSIG1 HERC2P5 CFAP97D1
SLC28A2 SH2D3A GNG4 NADSYN1 ZKSCAN3 MIPOL1 GABRP RP11-58E21.1 SPIRE2 OR7D2 KIAA1328 MTND2P12 MAP3K15 IDO2 OR4A14P XKR9 PCDHA9 OR7E94P HAP1 MCF2L2 ZNF713 CDHR4 SLCO1A2 HTR1D RIMS2
CFAP74 TMEM212 MTCYBP13 SLC35E3 MAB21L3 RPS6P20 TMEM52B LRRC57 PRR27 SLC9A4 C13orf42 C2CD3 RP11-208P4.1 CFAP92 LDHBP1 OLA1P3 AL356289.1 SLC19A4P RP11-570L14.1 HELB LRTOMT ORC6 KCNA7 ATXN3 SLC27A5
RP11-240B13.2 CHST9 REXO1L1P ELMOD1 CTB-134H23.3 ADAM29 FRK PGM5P2 CALB1 RP11-339B9.1 IGHVII-30-43 IZUMO2 CCDC27 NOS1 ADGRG4 PARP15 RP11-331G2.6 PCSK5 RNFT2 SV2C ZNF620 CHRNB4 AL023806.1 PRR23B ZNF554
E2F3P2 GPR82 MAS1 ZNF665 STRC NEDD4 C2orf81 MTCO1P1 NIBAN3 PSG2 FAM227A RP11-153I24.5 CLNK GOLGA6L7 TSPAN10 SPATA31A7 PSPN SLC44A3-AS1 ANKRD30B SGSM1 RP11-526A4.1 AC005176.2 IYD AC016712.1 LRRC37A5P
MDS2 FAM228B NCMAP GABRB2 MTND5P35 MROH7 AC009967.3 IL40 CYP8B1 GNRHR2 FBXL18 RPAP2 MTND5P32 PEX26 POU2AF1 MTCO1P25 DSG3 SLC5A5 CYP2B6 TDRD12 ANKRD36BP2 ZNF365 AP1S3 MORN3 MTND5P13
POU5F1 BCL2L14 ADGRF1 SLC6A20 AGBL1 FAR2P1 BCAS4 TLCD3B CTD-2521M24.4 STMND1 AL354828.2 KIF6 ZNF793 RP11-169L17.3 CA6 EYA3 LYPD5 ANKRD62 RP11-209M4.1 HTN3 PLEKHS1 NOS2P3 ITIH6 HYDIN RP1L1
CASP14 MTFMT CYP3A43 SVOP LINC02898 MTND5P23 PDE4C C12orf76 CNKSR3 FAM221B GPX5 DGKB POU3F4 ZFP42 LRRD1 AGBL4 KCNJ6 FUT8 RP11-1217F2.9 KLF2P4 AC012513.4 MSANTD1 MUC7 GABRB3 SPATA31D2P
CYP4F8 TNFRSF9 GYG2P1 UGT3A1 KLHL33 RP11-325O24.5 CCER1 FAM241A ZC3H11D MUC17 KCTD19 ZDHHC24 RP11-390M11.1 WFDC1 ZNF724 STK33 ZIM3 AP006285.1 AP006285.2 SRRM1P3 TMPRSS11BNL EBPL ADGRD2 HNRNPA1P40 CYP3A5
TMEM116 LRAT KLK10 LPAL2 MGAT4C UNC80 AC017081.1 AC017081.3 FUT9 ANKRD13C-DT CACNG8 TBC1D32 MTND5P27 KCNK10 RP11-809N15.3 C5AR2 SPIB STAC2 ALOX12P2 ATP1B4 RSPH10B2 PTCHD1 FLACC1 ZNF843 CDH8
